Organism: Danio rerio
Source: Gene Ontology annotations
Aspect: cellular component
Evidence codes: ISS sequence or structural similarity

Genes annotated directly (1):
- sart3 (spliceosome associated factor 3, U4/U6 recycling protein): colocalizes with, ISS

GO term: U4/U6 snRNP
A ribonucleoprotein complex that contains the extensively base paired small nuclear RNAs U4 and U6, a heptameric ring of Sm proteins associated with U4, the Lsm2-8 heptameric ring complex associated with U6, as well as several proteins that are unique to the U4 snRNP or U6 snRNPs, some of which remain associated with the U4/U6 snRNA both while the U4 snRNP is free or assembled into a series of spliceosomal complexes.
Identifier: GO:0071001
Parent terms: is a spliceosomal snRNP complex
